microRNA set: nucleosome disassembly (GO:0006337)
Species: Mus musculus
Database: miEAA, GO Annotations indirect mature

microRNAs (42):
- mmu-miR-206-3p
- mmu-miR-362-3p
- mmu-miR-181c-5p
- mmu-miR-466n-3p
- mmu-miR-33-5p
- mmu-miR-297b-3p
- mmu-miR-9-5p
- mmu-miR-466d-3p
- mmu-miR-124-3p
- mmu-miR-30e-5p
- mmu-miR-543-3p
- mmu-miR-1192
- mmu-miR-541-5p
- mmu-miR-223-3p
- mmu-miR-34b-5p
- mmu-miR-1a-3p
- mmu-miR-122-5p
- mmu-miR-181d-5p
- mmu-miR-335-3p
- mmu-miR-467f
- mmu-miR-466e-3p
- mmu-miR-466f-3p
- mmu-miR-743a-3p
- mmu-miR-340-5p
- mmu-miR-467g
- mmu-miR-129-5p
- mmu-miR-743b-3p
- mmu-miR-181b-5p
- mmu-miR-669m-3p
- mmu-miR-546
- mmu-miR-495-3p
- mmu-miR-136-5p
- mmu-miR-466i-3p
- mmu-miR-7b-5p
- mmu-miR-690
- mmu-miR-181a-5p
- mmu-miR-329-3p
- mmu-miR-377-3p
- mmu-miR-324-3p
- mmu-miR-3074-5p
- mmu-miR-466a-3p
- mmu-miR-758-3p
